Organism: Schizosaccharomyces pombe
Source: Gene Ontology annotations
Aspect: biological process
Evidence codes: IBA biological aspect of ancestor; IDA direct assay; IEA electronic annotation

Genes annotated directly (4):
- abc2 (ATP-binding cassette glutathione S-conjugate transporter Abc2): involved in, IEA
- abc3 (multi drug resistance-associated protein abc3): involved in, IEA
- stm1 (G-protein-coupled receptor Stm1): involved in, IDA PMID:33189720; IEA
- vhc1 (vacuolar membrane cation-chloride cotransporter Vhc1): involved in, IBA

Further genes annotated to more specific terms (17):
fnx2 avt5 hmt1 vsb1 vcx1 SPOM_SPAC2E12.03C zip2 vtc2 SPOM_SPAC4C5.03 atg22 vtc4 fnx1 avt3 ctr6 vba2 nrf1 abc4

GO term: vacuolar transmembrane transport
The process in which a solute is transported from one side of the vacuolar membrane to the other.
Identifier: GO:0034486
Synonyms: vacuolar membrane transport
Parent terms: is a transmembrane transport
Child terms with annotated genes: amino acid transmembrane export from vacuole (5); amino acid transmembrane import into vacuole (5); cadmium ion import into vacuole (1); phytochelatin import into vacuole (3); glutathione transmembrane import into vacuole (3); copper ion export from vacuole (1); calcium ion import into vacuole (1); zinc ion export from vacuole (1); heme export from vacuole to cytoplasm (1); polyphosphate import into vacuole (3)
